Organism: Mus musculus
Source: miEAA, GO Annotations indirect mature

microRNAs (6):
- mmu-miR-185-5p
- mmu-miR-1943-5p
- mmu-miR-335-5p
- mmu-miR-3473a
- mmu-miR-541-5p
- mmu-miR-882

microRNA set: triphosphoric monoester hydrolase activity (GO:0016793)
